PLPP5 (Homo sapiens): relations recorded in curated interaction databases

PLPP5 interacts with CTXN3 (IntAct/BioGRID) [PMID 32296183]; SLC29A2 (IntAct/BioGRID) [PMID 32296183].